Signature: Colon_Deacu04_101genes
Species: Homo sapiens
Database: GeneSigDB
Description: Table 1 Genes upregulated in wt-ACVR2 transfectants classified according to their involvement in biological processes NOTE. Fold change is the average of the relative expression ratios for the three wt-ACVR2-transfectants to the reference probe divided by the average of the relative expression ratios for the three vector control transfectants to the reference probe. Bold represents genes previously reported by various studies as related to TGF-? signaling pathway (16 17 18 19   23)
Tissue: Colon
Study organism: Human
Platform: Custom cDNA Array
Source paper: PMID 15520171, Table11

Genes (99):
ACVR2A AFDN AGPAT2 ALDH1A1 ARHGDIA ATF3 ATP1A1 ATP2A2 ATP6AP1 ATP6V0C ATP7B ATXN2L AUP1 BTG1 C1S CAPN5 CCN1 CDR2 CEBPA CHERP CHMP1A CLSTN1 CYCS DNAJB1 DUSP2
DYRK1A EDN1 EGR1 EIF2S1 EXTL3 EZR FMR1 FOSB GJC1 GPC1 GTF3C1 H1-2 HGS HMOX1 HSPA6 HSPH1 IER2 IGF2 INHA IRF1 ISG15 JUN JUNB JUND KDM5C
LAMP2 LIN7A LRPAP1 LTB MAP2K3 MAPK6 MPHOSPH10 MSX1 NAPG NECTIN2 NECTIN3 NFKB2 NR2F1 NR4A1 PEA15 PHF20 PLCB4 PLEC PLOD3 PLPP3 PMP22 PPP1R3A PPP2R2C PRSS8 PSMD13
PTPRU RAB6A RBM12 RELA RHOB RND3 RNF13 SDC3 SEC62 SERPINE2 SERPINH1 SGK1 SLBP SLC16A1 SLC3A2 TBL3 TBX2 TFF3 TLE3 TNFRSF10C TNIK TOB2 VGLL1 WFDC2
